Organism: Gallus gallus
Source: Gene Ontology annotations
Aspect: biological process
Evidence codes: IBA biological aspect of ancestor; IEA electronic annotation; ISS sequence or structural similarity; NAS non-traceable author statement; TAS traceable author statement

Genes annotated directly (9):
- CHRNA7 (cholinergic receptor nicotinic alpha 7 subunit): involved in, ISS; IBA; ISS PMID:8145738
- RAMP3 (receptor activity modifying protein 3): involved in, IBA; IEA
- PKD1 (polycystin 1, transient receptor potential channel interacting): involved in, IBA; IEA
- ATP2A2 (ATPase sarcoplasmic/endoplasmic reticulum Ca2+ transporting 2): involved in, IEA; ISS
- CALB1 (calbindin 1): involved in, TAS PMID:15468049; NAS PMID:1659521
- VDR (vitamin D (1,25- dihydroxyvitamin D3) receptor): involved in, TAS PMID:17156784
- LOC107050029 (serine/arginine repetitive matrix protein 1-like): involved in, IBA; IEA
- LETM1 (leucine zipper and EF-hand containing transmembrane protein 1): involved in, IEA; ISS
- ATP2A1 (ATPase, Ca++ transporting, cardiac muscle, fast twitch 1): involved in, IEA; ISS

Genes annotated directly: involved in, IEA (27):
CDH23, CACNG1, ATP2C2, CACNG2, CACNG4, SLC8A1, GHITM, CACNA1D, TRPV4, ATP2B1, CACNA2D1, PANX1, ATP2A3, ATP2C1, ITPR3, RYR3, LOC101748756, CACNG5, CACNA1S, COX16, CACNG3, ITPR1, TMEM165, SLC8A2, RYR2,
TRPV6, ITPR2

Genes annotated directly: involved in, IBA (22):
A0A8V0YTN5, A0A8V0YTP2, ANXA6, CACNB1, CACNB2, CACNB4, CHRNA1, CHRNA10, CHRNA2, CHRNA3, CHRNA4, CHRNA5, CHRNA6, CHRNA9, CHRNB2, CHRNB3, CHRNB4, CHRND, CHRNG, HTR3A, RBM44, TRPM1

Further genes annotated to more specific terms (117):
A0A8V0X7R9, A0A8V0YMA3, AFG3L2, ANO6, ANO9, ANXA1, ANXA10, ANXA11, ANXA13, ANXA2, ANXA4, ANXA5, ANXA7, ANXA8L1, ATP2B2, ATP2B4, CACHD1, CACNA1A, CACNA1B, CACNA1C, CACNA1E, CACNA1F, CACNA1G, CACNA1H, CACNA1I,
CACNA2D2, CACNA2D3, CALHM1, CHERP, EDNRB, ERO1A, FAIM2, GAS6, GCK, GP5, GP9, GRIN1, GRIN2B, GRIN2C, GRIN3A, GRIN3B, GRM7, IBTK, ITGAV, LCK, LETM2, LOC100859230, MAIP1, MCOLN1, MCU,
MCUR1, MICU1, MICU2, MICU3, NCS1, ORAI1, ORAI2, P2RX2, P2RX3, P2RX4, P2RX5, P2RX6, P2RX7, PANX3, PIBPPDD4L, PKD1L2, PKD2L1, PKD2L2, PKDREJ, PLCB1, PLCB2, PLCE1, PLCG1, PLCG1L, PLCG2,
PLCH1, PLCH2, PLCL1, PLCL2, PSEN1, PTPRC, SEC61A1, SLC24A1, SLC24A2, SLC24A3, SLC24A4, SLC24A5, SLC30A1, SLC35G1, SLC8B1, SMDT1, STIM1, STIM2, TAS2R40, TMBIM1, TMBIM4, TMBIM6, TMC1, TMC2, TMCO1,
TMEM37, TMEM38A, TMEM38B, TPCN2, TRDN, TRPA1, TRPC1, TRPC3, TRPC4, TRPC5, TRPC6, TRPC7, TRPM2, TRPM3, TRPV1, TRPV2, TRPV3

GO term: calcium ion transport
The directed movement of calcium (Ca) ions into, out of or within a cell, or between cells, by means of some agent such as a transporter or pore.
Identifier: GO:0006816
Synonyms: calcium transport
Parent terms: is a metal ion transport
Child terms with annotated genes: store-operated calcium entry (4); Golgi calcium ion transport (2); sarcoplasmic reticulum calcium ion transport (7); calcium ion import (24); calcium ion transmembrane transport (150); calcium ion export (3); calcium ion import into cytosol (16)
